GO term: cardiac ventricle morphogenesis
Species: Canis lupus familiaris
Database: Gene Ontology annotations
Description: The process in which the cardiac ventricle is generated and organized. A cardiac ventricle receives blood from a cardiac atrium and pumps it out of the heart.
Identifier: GO:0003208
Parent terms: is a cardiac chamber morphogenesis; part of cardiac ventricle development
Child terms with annotated genes: cardiac ventricle formation (4); cardiac left ventricle morphogenesis (12); cardiac right ventricle morphogenesis (14); ventricular cardiac muscle tissue morphogenesis (25)
Aspect: biological process
Evidence codes: IEA electronic annotation

Genes annotated directly: involved in, IEA (5):
DLL4, ENG, HEY2, HEYL, NOTCH1

Further genes annotated to more specific terms (37):
- MESP1 (mesoderm posterior bHLH transcription factor 1)
- FOXF1 (forkhead box F1)
- POU4F1 (POU class 4 homeobox 1)
- SMAD4 (SMAD family member 4)
- MYL2 (myosin light chain 2)
- GATA3 (GATA binding protein 3)
- ISL1 (ISL LIM homeobox 1)
- SMAD7 (SMAD family member 7)
- SOX4 (SRY-box transcription factor 4)
- JAG1 (jagged canonical Notch ligand 1)
- TNNT2 (troponin T2, cardiac type)
- GSK3A (glycogen synthase kinase 3 alpha)
- TNNC1 (troponin C1, slow skeletal and cardiac type)
- TGFB2 (transforming growth factor beta 2)
- PROX1 (prospero homeobox 1)
- TBX5 (T-box transcription factor 5)
- HAND2 (heart and neural crest derivatives expressed 2)
- TBX20 (T-box transcription factor 20)
- FOXH1 (forkhead box H1)
- MED1 (mediator complex subunit 1)
- MYL3 (myosin light chain 3)
- HAND1 (heart and neural crest derivatives expressed 1)
- DSP (desmoplakin)
- TGFBR2 (transforming growth factor beta receptor 2)
- GATA4 (GATA binding protein 4)
- ZFPM2 (zinc finger protein, FOG family member 2)
- TGFB1 (transforming growth factor beta 1)
- BMPR1A (bone morphogenetic protein receptor type 1A)
- SEMA3C (semaphorin 3C)
- NOG (noggin)
- NPY5R (neuropeptide Y receptor Y5)
- NPY2R (neuropeptide Y receptor Y2)
- EDNRA (endothelin receptor type A)
- MYBPC3 (myosin binding protein C3)
- PKP2 (plakophilin 2)
- BMP10 (bone morphogenetic protein 10)
- SFRP2 (secreted frizzled related protein 2)
